Organism: Gallus gallus
Source: Gene Ontology annotations
Aspect: molecular function
Evidence codes: IEA electronic annotation

Genes annotated directly: enables, IEA (8):
- SLC12A1 (solute carrier family 12 member 1)
- SLC12A4 (solute carrier family 12 member 4)
- SLC12A7 (solute carrier family 12 member 7)
- SLC12A8 (solute carrier family 12 member 8)
- SLC12A3 (solute carrier family 12 member 3)
- SLC12A9 (solute carrier family 12 member 9)
- SLC12A5 (solute carrier family 12 (potassium/chloride transporter), member 5)
- SLC12A2 (solute carrier family 12 member 2)

Further genes annotated to more specific terms (12):
- A0A8V0Z2H4
- LOC112533511 (sodium-dependent serotonin transporter-like)
- SLC18A2 (solute carrier family 18 member A2)
- SLC6A1 (solute carrier family 6 member 1)
- SLC6A11 (solute carrier family 6 member 11)
- SLC6A12 (solute carrier family 6 member 12)
- SLC6A13 (solute carrier family 6 member 13)
- SLC6A18 (solute carrier family 6 member 18)
- SLC6A2 (solute carrier family 6 member 2)
- SLC6A4 (solute carrier family 6 member 4)
- SLC6A6 (solute carrier family 6 member 6)
- SLC6A8 (solute carrier family 6 member 8)

GO term: chloride:monoatomic cation symporter activity
Enables the transfer of a solute or solutes from one side of a membrane to the other according to the reaction: cation(out) + Cl-(out) = cation(in) + Cl-(in).
Identifier: GO:0015377
Parent terms: is a chloride transmembrane transporter activity; is a monoatomic anion:monoatomic cation symporter activity
Child terms with annotated genes: sodium:chloride symporter activity (15); potassium:chloride symporter activity (8)
